Organism: Homo sapiens
Source: Enrichr library Rare Diseases AutoRIF Gene Lists
Set type: genes associated with a disease
Resource: https://amp.pharm.mssm.edu/geneshot/

Genes (9):
- ACR (acrosin)
- AGA (aspartylglucosaminidase)
- COIL (coilin)
- FBN1 (fibrillin 1)
- MAL (mal, T cell differentiation protein (MAL blood group))
- MARCO (macrophage receptor with collagenous structure)
- MIP (major intrinsic protein of lens fiber)
- POLE (DNA polymerase epsilon, catalytic subunit)
- TRIO (trio Rho guanine nucleotide exchange factor)

Set: Congenital aneurysms of the great vessels
